Gene list: CBL
Organism: Homo sapiens
Source: Harmonizome dataset Hub Proteins Protein-Protein Interactions
Set type: hub protein
Association: protein-hub protein associations from aggregated protein-protein interaction data
Measurement: association by data aggregation
Cbl proto-oncogene, E3 ubiquitin protein ligase. This gene is a proto-oncogene that encodes a RING finger E3 ubiquitin ligase. The encoded protein is one of the enzymes required for targeting substrates for degradation by the proteasome. This protein mediates the transfer of ubiquitin from ubiquitin conjugating enzymes (E2) to specific substrates. This protein also contains an N-terminal phosphotyrosine binding domain that allows it to interact with numerous tyrosine-phosphorylated substrates and target them for proteasome degradation. As such it functions as a negative regulator of many signal transduction pathways. This gene has been found to be mutated or translocated in many cancers including acute myeloid leukaemia. Mutations in this gene are also the cause of Noonan syndrome-like disorder. [provided by RefSeq, Mar 2012] (NCBI Entrez Gene Database, 867)
Link: http://www.ncbi.nlm.nih.gov/gene/867

Genes (174):
GHR, PTPN6, KIT, SH3BP2, RET, IL10RA, BCR, STAT5A, IL4R, PDGFRA, CD19, ITGB4, YWHAZ, PTPN11, FRS2, GAPDH, AXL, CRLF2, FYB1, IL23R, LYN, ARHGEF7, IFNLR1, ITGA5, LCK,
PIK3CB, UBE2G1, SHC1, HCK, SORBS1, INPPL1, IL9R, LAT, ABL1, EEF1A1, YES1, IL20RA, FYN, LTK, EGFR, SH3KBP1, JAK1, IL2RA, OSMR, CSF3R, SPTA1, MPL, SPRY1, CSK, TYK2,
LEPR, IL13RA1, UBASH3B, SH2B2, CNTFR, ITSN1, LRIG1, CRK, GALT, CD5, IL10RB, IL15RA, IL6R, IL7R, ZAP70, FNBP1, LCP2, EPHA2, IL22RA2, GAPVD1, IL13RA2, LAT2, FGR, UBC, IL20RB,
ITCH, VAV1, EPOR, IFNGR2, FCGR1A, STAT5B, IL6ST, SPRY4, PXN, PTPN22, CSF1R, CBL, SH3GL2, SPRY2, IL3RA, IL21R, SYK, CDKL2, PDGFRB, INSR, F2RL1, IL12RB1, SLA, NOTCH1, CD2AP,
NGFR, YWHAG, TRIM21, MYO1C, IL2RG, RAPGEF1, LIFR, UBE2L3, CSF2RB, CD247, OSTF1, TLN1, BLNK, IL2RB, JAK2, SRC, PIK3R1, BLK, STS, UBE2M, SORBS2, ITK, PRKG1, IL12RB2, UBA1,
PTK2B, CSF1, IFNAR2, UBE2D2, UBE2D1, GRB2, JAK3, KHDRBS1, UBASH3A, CAPN1, IFNAR1, YWHAQ, ASAP1, SLA2, YWHAB, FLOT1, CRKL, VAV2, MET, CD40, TRAF6, IFNGR1, SH3GL3, EIF5B, IL22RA1,
CDC42, GRAP2, KDR, PIK3CA, TNFRSF11A, MST1R, KRT18, CSF2RA, PIK3R2, UBE2G2, IL11RA, NCK1, PZP, CD33, EPHB6, IGF1R, PRKCA, MYO5A, SCN5A, BTK, IL5RA, FLT1, PRLR, PLCG1
